Organism: Homo sapiens
Source: DisGeNET, curated associations
Class: Neoplastic Process

Associated genes (23):
- CTLA4 (cytotoxic T-lymphocyte associated protein 4): score 0.43; CTD; 1 papers
- CD28 (CD28 molecule): score 0.41; CTD; 2 papers
- TP53 (tumor protein p53): score 0.40; CTD; 1 papers
- FAS (Fas cell surface death receptor): score 0.37; CTD; 1 papers
- CDKN2A (cyclin dependent kinase inhibitor 2A): score 0.35; CTD; 1 papers
- PLCG1 (phospholipase C gamma 1): score 0.35; CTD; 1 papers
- STAT5B (signal transducer and activator of transcription 5B): score 0.35; CTD; 1 papers
- IRF4 (interferon regulatory factor 4): score 0.32; CTD; 1 papers
- MCL1 (MCL1 apoptosis regulator, BCL2 family member): score 0.32; CTD; 1 papers
- NFKB2 (nuclear factor kappa B subunit 2): score 0.32; CTD; 1 papers
- BAX (BCL2 associated X, apoptosis regulator): score 0.31; CTD; 1 papers
- ZEB1 (zinc finger E-box binding homeobox 1): score 0.31; CTD; 1 papers
- MIR22 (microRNA 22): score 0.31; CTD; 1 papers
- RHOA (ras homolog family member A): score 0.30; CTD; 1 papers
- ATM (ATM serine/threonine kinase): score 0.30; CTD; 1 papers
- BRAF (B-Raf proto-oncogene, serine/threonine kinase): score 0.30; CTD; 1 papers
- DNMT3A (DNA methyltransferase 3 alpha): score 0.30; CTD; 1 papers
- FGFR3 (fibroblast growth factor receptor 3): score 0.30; CGI; 0 papers
- PRKCQ (protein kinase C theta): score 0.30; CTD; 1 papers
- TNFAIP3 (TNF alpha induced protein 3): score 0.30; CTD; 1 papers
- ARID1A (AT-rich interaction domain 1A): score 0.30; CTD; 1 papers
- CTCF (CCCTC-binding factor): score 0.30; CTD; 1 papers
- CARD11 (caspase recruitment domain family member 11): score 0.30; CTD; 1 papers

Disease: Lymphoma, T-Cell, Cutaneous
UMLS: C0079773
